Organism: Homo sapiens
Source: Harmonizome dataset GO Biological Process Annotations 2015
Set type: biological process

Genes (33):
- ACLY (ATP citrate lyase)
- ACO1 (aconitase 1)
- ACO2 (aconitase 2)
- CS (citrate synthase)
- DHTKD1 (dehydrogenase E1 and transketolase domain containing 1)
- DLAT (dihydrolipoamide S-acetyltransferase)
- DLD (dihydrolipoamide dehydrogenase)
- DLST (dihydrolipoamide S-succinyltransferase)
- FH (fumarate hydratase)
- GHR (growth hormone receptor)
- IDH1 (isocitrate dehydrogenase (NADP(+)) 1)
- IDH2 (isocitrate dehydrogenase (NADP(+)) 2)
- IDH3A (isocitrate dehydrogenase (NAD(+)) 3 catalytic subunit alpha)
- IDH3B (isocitrate dehydrogenase (NAD(+)) 3 non-catalytic subunit beta)
- IDH3G (isocitrate dehydrogenase (NAD(+)) 3 non-catalytic subunit gamma)
- MDH1 (malate dehydrogenase 1)
- MDH1B (malate dehydrogenase 1B)
- MDH2 (malate dehydrogenase 2)
- NNT (nicotinamide nucleotide transhydrogenase)
- OGDH (oxoglutarate dehydrogenase)
- OGDHL (oxoglutarate dehydrogenase L)
- PDHA1 (pyruvate dehydrogenase E1 subunit alpha 1)
- PDHA2 (pyruvate dehydrogenase E1 subunit alpha 2)
- PDHB (pyruvate dehydrogenase E1 subunit beta)
- SDHA (succinate dehydrogenase complex flavoprotein subunit A)
- SDHB (succinate dehydrogenase complex iron sulfur subunit B)
- SDHC (succinate dehydrogenase complex subunit C)
- SDHD (succinate dehydrogenase complex subunit D)
- STAT5A (signal transducer and activator of transcription 5A)
- STAT5B (signal transducer and activator of transcription 5B)
- SUCLA2 (succinate-CoA ligase ADP-forming subunit beta)
- SUCLG1 (succinate-CoA ligase GDP/ADP-forming subunit alpha)
- SUCLG2 (succinate-CoA ligase GDP-forming subunit beta)

Gene list: citrate metabolic process
The chemical reactions and pathways involving citrate, 2-hydroxy-1,2,3-propanetricarboyxlate. Citrate is widely distributed in nature and is an important intermediate in the TCA cycle and the glyoxylate cycle. (Gene Ontology, GO_0006101)
Link: http://amigo.geneontology.org/amigo/term/GO:0006101
